Positive Regulation of Receptor Signaling Pathway via STAT (GO:1904894)
Homo sapiens, Enrichr library GO Biological Process 2026

Set type: genes annotated to a Gene Ontology biological process
Resource: http://www.geneontology.org/

Genes (48):
CALM1 CAMK2A CCL5 CPAP CRLF2 CRLF3 CSF2RA CSH1 CSH2 CSHL1 CYP1B1 EP300 ERBB4 F2 F2R GH1 GH2 GHR HES1 HES5 IFNL1 IL10 IL10RA IL10RB IL12A
IL12B IL12RB1 IL12RB2 IL23A IL23R IL26 IL5 IL6 IL7R KIT LEP LIF MGAT5 NLK NOTCH1 OCIAD1 OCIAD2 PRL PTK6 TGFB1 TSLP USP1 WDR48
